Severe hemophilia A
Homo sapiens, Orphanet rare diseases and associated genes

A severe form of hemophilia A characterized by a large deficiency of factor VIII (biological activity <1 IU/dL) leading to frequent spontaneous hemorrhage and abnormal bleeding as a result of minor injuries, or following trauma, surgery or tooth extraction. It primarily affects males but may also be observed in female carriers of disease-causing mutations.

Identifier: ORPHA:169802
Parent terms: is a Hemophilia A

Associated genes (1):
- F8 (coagulation factor VIII): disease-causing germline mutation(s), PMID:20301578
